Organism: Homo sapiens
Source: MSigDB 2026.2.Hs, WikiPathways

Members (88):
FOXO3 CD3E RICTOR RHEB CTLA4 BAX SOS1 IL2 MYD88 GRAP2 CCL19 PTEN TP53 CD247 JUN TNF ZAP70 MAP2K2 CARD11 CCND1 BCL10 PLCG1 IL23A ITPR1 CD4
RELA IFNB1 FOS CD28 IL18R1 IL23R ICOS IFNG TSC2 CDKN2A IL4 HLA-DRB1 MLST8 MAPK3 RPTOR IL12A STAT4 CDKN1A CCL28 CD86 MALT1 NFKB1 MTOR IL17A LAT
RASGRP1 TYK2 LCP2 PPP3CC IFNAR1 HRAS IKBKB AKT1 FYN NFATC1 CD3G IRF2BPL PDPK1 IL12RB1 JAK2 HLA-DRA IL12RB2 MAP2K1 TSC1 CD80 CHUK DEPTOR IL12B PIK3R1 PRKCQ
CD3D GSK3B PTPRC PIK3CD RAF1 LCK IFNAR2 LTA IKBKG GRB2 NFKBIA MAPK1 BCL2L1

Set: WP_T_CELL_ACTIVATION_SARS_COV_2
T cell activation SARS CoV 2
Exact source: WP5098
